TGFB1 (Homo sapiens): relations recorded in MSigDB transcription factor motif sets

TGFB1 has its expression controlled by AHR; ELF1; FOXC1; GTF2A1; GTF2A2; GTF3A; HNF4A; PAX4; SP1; VDR.